Pathway: Glucose-6-phosphate Dehydrogenase Deficiency
Species: Rattus norvegicus
Database: SMPDB, Enrichment Map gene sets
Identifier: SMP0120583
Note: members projected from human orthologs

Genes (11):
- Aldob (aldolase, fructose-bisphosphate B)
- Fbp2 (fructose-bisphosphatase 2)
- Gpi (glucose-6-phosphate isomerase)
- H6pd (hexose-6-phosphate dehydrogenase (glucose 1-dehydrogenase))
- Pfkm (phosphofructokinase, muscle)
- Prpsap1 (phosphoribosyl pyrophosphate synthetase-associated protein 1)
- Rbks (ribokinase)
- Rpe (ribulose-5-phosphate-3-epimerase)
- Rpia (ribose 5-phosphate isomerase A)
- Taldo1 (transaldolase 1)
- Tktl1 (transketolase-like 1)
